# palmitoyltransferase activity

Organism: Homo sapiens
Source: Gene Ontology annotations
Aspect: molecular function
Evidence codes: IBA biological aspect of ancestor; IDA direct assay; IEA electronic annotation; IMP mutant phenotype; ISS sequence or structural similarity; NAS non-traceable author statement; TAS traceable author statement

Catalysis of the transfer of a palmitoyl (CH3-[CH2]14-CO-) group to an acceptor molecule.

Genes annotated directly (19):
- ZDHHC14 (zDHHC palmitoyltransferase 14): enables, IDA PMID:23034182; IEA
- ZDHHC13 (zDHHC palmitoyltransferase 13): enables, IEA; ISS
- ZDHHC2 (zDHHC palmitoyltransferase 2): enables, IDA PMID:23034182; TAS; IEA
- ZDHHC21 (zDHHC palmitoyltransferase 21): enables, IDA PMID:23034182; IEA
- ZDHHC9 (zDHHC palmitoyltransferase 9): enables, IDA PMID:23034182; IEA
- ZDHHC18 (zDHHC palmitoyltransferase 18): enables, IDA PMID:23034182; IEA
- ZDHHC4 (zDHHC palmitoyltransferase 4): enables, IDA (part of protein localization to plasma membrane; has input CD36) PMID:30605677; IDA PMID:30605677; IDA (part of positive regulation of innate immune response; directly positively regulates signaling adaptor activity) PMID:35606353; IEA
- ZDHHC8 (zDHHC palmitoyltransferase 8): enables, IDA PMID:23034182; IEA; IBA
- ZDHHC5 (zDHHC palmitoyltransferase 5): enables, IDA PMID:22325201; IDA PMID:23034182; IDA (has input CD36) PMID:30605677; IEA; 1 more
- ZDHHC16 (zDHHC palmitoyltransferase 16): enables, IDA PMID:23034182; IMP (has input ZDHHC6) PMID:28826475; IEA; IBA
- ZDHHC12 (zDHHC palmitoyltransferase 12): enables, IDA PMID:23034182; IEA
- ZDHHC3 (zDHHC palmitoyltransferase 3): enables, IDA PMID:21926431; IDA PMID:23034182; IDA PMID:27613864; IDA (part of protein palmitoylation; part of protein localization to photoreceptor outer segment; occurs in photoreceptor cell; occurs in Golgi apparatus; occurs in retina) PMID:27613864; 2 more
- ZDHHC1 (zDHHC palmitoyltransferase 1): enables, IDA PMID:23034182; IEA
- HHAT (hedgehog acyltransferase): enables, IBA; IEA
- ZDHHC15 (zDHHC palmitoyltransferase 15): enables, IDA PMID:23034182; IEA
- ZDHHC7 (zDHHC palmitoyltransferase 7): enables, IDA PMID:23034182; IDA (part of positive regulation of D-glucose transmembrane transport; has input SLC2A4; directly positively regulates D-glucose transmembrane transporter activity) PMID:28057756; IEA
- ZDHHC17 (zDHHC palmitoyltransferase 17): enables, IDA PMID:23034182; IMP PMID:24705354; IEA
- ZDHHC20 (zDHHC palmitoyltransferase 20): enables, IDA PMID:23034182; IDA PMID:41109928; IEA
- ZDHHC6 (zDHHC palmitoyltransferase 6): enables, IDA PMID:22728137; IDA PMID:23034182; IDA PMID:28826475; IEA

Genes annotated directly: enables, IEA (6):
ZDHHC11, ZDHHC19, ZDHHC23, ZDHHC24, ZDHHC11B, ZDHHC22

Complexes and other annotated entities (1):
- Palmitoyltransferase complex, GOLGA7-ZDHHC9: enables, NAS PMID:38182928

Further genes annotated to more specific terms (11):
- SPTSSA (serine palmitoyltransferase small subunit A)
- CPT1B (carnitine palmitoyltransferase 1B)
- CPT1A (carnitine palmitoyltransferase 1A)
- LRAT (lecithin retinol acyltransferase)
- CPT2 (carnitine palmitoyltransferase 2)
- SPTLC3 (serine palmitoyltransferase long chain base subunit 3)
- SPTLC2 (serine palmitoyltransferase long chain base subunit 2)
- YKT6 (YKT6 vesicular SNARE protein)
- GLUL (glutamate-ammonia ligase)
- SPTSSB (serine palmitoyltransferase small subunit B)
- SPTLC1 (serine palmitoyltransferase long chain base subunit 1)

Identifier: GO:0016409
Parent terms: is a acyltransferase activity, transferring groups other than amino-acyl groups
Child terms with annotated genes: O-palmitoyltransferase activity (4); C-palmitoyltransferase activity (5); protein-cysteine S-palmitoyltransferase activity (27)
